Phenotype: chemical compound accumulation: increased (C20 sphinganine)
Species: Saccharomyces cerevisiae S288C
Database: Saccharomyces Genome Database phenotype annotations
Parent terms: is a chemical compound accumulation: increased

Genes whose perturbation gives this phenotype (1):
- NCR1 (sphingolipid transporter): null, classical genetics, levels 2.6-fold higher than wild-type in post-diauxic shift phase PMID:24286211
